Organism: Homo sapiens
Source: Enrichr library Rummagene transcription factors
Set type: gene sets mined from supplementary tables of open-access papers
Resource: https://rummagene.com/

Genes (50):
- FERMT1 (FERM domain containing kindlin 1)
- PPARG (peroxisome proliferator activated receptor gamma)
- MUC17 (mucin 17, cell surface associated)
- AKR1C1 (aldo-keto reductase family 1 member C1)
- PRSS3 (serine protease 3)
- PLA2G2A (phospholipase A2 group IIA)
- AKR1C2 (aldo-keto reductase family 1 member C2)
- TFF2 (trefoil factor 2)
- NAT1 (N-acetyltransferase 1)
- PRSS2 (serine protease 2)
- EREG (epiregulin)
- SLC39A5 (solute carrier family 39 member 5)
- LRRC19 (leucine rich repeat containing 19)
- CDA (cytidine deaminase)
- PRSS1 (serine protease 1)
- WNK4 (WNK lysine deficient protein kinase 4)
- SERPINB5 (serpin family B member 5)
- AGR2 (anterior gradient 2, protein disulphide isomerase family member)
- IYD (iodotyrosine deiodinase)
- DDC (dopa decarboxylase)
- AXDND1 (axonemal dynein light chain domain containing 1)
- ETS2 (ETS proto-oncogene 2, transcription factor)
- PRAP1 (proline rich acidic protein 1)
- PRSS3P2 (PRSS3 pseudogene 2)
- AQP8 (aquaporin 8)
- AKR1C3 (aldo-keto reductase family 1 member C3)
- JCHAIN (joining chain of multimeric IgA and IgM)
- USH1C (USH1 protein network component harmonin)
- ANKRD40CL (ANKRD40 C-terminal like)
- UGT1A1 (UDP glucuronosyltransferase family 1 member A1)
- LEFTY1 (left-right determination factor 1)
- LGR5 (leucine rich repeat containing G protein-coupled receptor 5)
- RAPGEFL1 (Rap guanine nucleotide exchange factor like 1)
- HEPACAM2 (HEPACAM family member 2)
- ACE2 (angiotensin converting enzyme 2)
- AKR1C4 (aldo-keto reductase family 1 member C4)
- RNF186 (ring finger protein 186)
- NXPE4 (neurexophilin and PC-esterase domain family member 4)
- TRIM15 (tripartite motif containing 15)
- LY6G6D (lymphocyte antigen 6 family member G6D)
- ISX (intestine specific homeobox)
- PLS1 (plastin 1)
- TOX3 (TOX high mobility group box family member 3)
- DMBT1 (deleted in malignant brain tumors 1)
- UGT2A3 (UDP glucuronosyltransferase family 2 member A3)
- CFTR (CF transmembrane conductance regulator)
- ACSL5 (acyl-CoA synthetase long chain family member 5)
- NAT2 (N-acetyltransferase 2)
- DSG3 (desmoglein 3)
- HMGCS2 (3-hydroxy-3-methylglutaryl-CoA synthase 2)

Gene set: PMC4060771-170289.f1.pdf-677-ASCL2 ASCL2
Study: PMC4060771
